Organism: Schizosaccharomyces pombe
Source: PomBase single-locus phenotype annotations

Genes whose perturbation gives this phenotype (10):
- alp6 (gamma tubulin complex GCP3 subunit Alp6): alp6-719 (unknown, Not assayed or wild type, microscopy) PMID:23885124
- cdc7 (serine/threonine protein kinase SIN pathway Cdc7): cdc7-24 (unknown, Not assayed or wild type, microscopy) PMID:10769201
- cid12 (poly(A) polymerase Cid12): cid12delta (deletion, microscopy) PMID:16738311
- cut11 (spindle pole body docking protein Cut11): cut11-6 (amino_acid_mutation, Not assayed or wild type, microscopy) PMID:25103238
- mob1 (Sid2-Mob1 kinase complex regulatory subunit Mob1): mob1-N1 (amino_acid_mutation, Not assayed or wild type, microscopy) PMID:10769201
- mzt1 (putative mitotic spindle organizing protein Mzt1): mzt1-T27W (amino_acid_mutation, Not assayed or wild type, microscopy) PMID:23885124
- pcp1 (gamma tubulin complex linker, pericentrin/kendrin Pcp1): pcp1-14 (amino_acid_mutation, Not assayed or wild type, microscopy) PMID:24937146
- plo1 (Polo kinase Plo1): plo1-24c (unknown, Not assayed or wild type, microscopy) PMID:32084401; plo1delta (deletion, cell growth assay) PMID:35286199
- sid4 (SIN component scaffold protein Sid4): sid4-SA1 (amino_acid_mutation, Not assayed or wild type, microscopy) PMID:10769201
- spg1 (GTPase Spg1): spg1-B8 (amino_acid_mutation, Not assayed or wild type, microscopy) PMID:10769201

Further genes annotated to more specific terms (3):
etd1, mad1, dnt1

Phenotype: decreased protein localization to mitotic spindle pole body during mitosis
A cell phenotype observed in the vegetative growth phase of the life cycle in which the localization of a protein to the mitotic spindle pole body is decreased during mitosis.
Identifier: FYPO:0002822
Synonyms: decreased protein localisation to mitotic spindle pole body during mitosis; decreased protein localization to mitotic SPB during mitosis; decreased protein localization to mitotic spindle pole body during mitotic nuclear division; decreased protein localization to spindle pole body during mitosis during vegetative growth; reduced protein localization to mitotic spindle pole body during mitosis
Parent terms: is a decreased protein localization to mitotic spindle pole body
Child terms with annotated genes: decreased protein localization to mitotic spindle pole body during telophase (1); decreased protein localization to mitotic spindle pole body during anaphase (2)
